Organism: Dictyostelium discoideum
Source: Gene Ontology annotations
Aspect: biological process
Evidence codes: IBA biological aspect of ancestor

Genes annotated directly (1):
- gabT (4-aminobutyrate transaminase): involved in, IBA

GO term: GABA catabolic process
The chemical reactions and pathways resulting in the breakdown of gamma-aminobutyric acid (GABA).
Identifier: GO:0009450
Synonyms: 4-aminobutanoate catabolic process; 4-aminobutanoate catabolism; 4-aminobutyrate catabolic process; 4-aminobutyrate catabolism; GABA catabolism; gamma-aminobutyric acid breakdown
Parent terms: is a amino acid catabolic process; is a non-proteinogenic amino acid catabolic process
